Gene set: Vesicle Transport Along Microtubule (GO:0047496)
Species: Homo sapiens
Database: Enrichr library GO Biological Process 2026
Set type: genes annotated to a Gene Ontology biological process
Resource: http://www.geneontology.org/

Genes (24):
- BICDL1 (BICD family like cargo adaptor 1)
- BICDL2 (BICD family like cargo adaptor 2)
- CDR2L (cerebellar degeneration related protein 2 like)
- CLN3 (CLN3 lysosomal/endosomal transmembrane protein, battenin)
- DYNC1I1 (dynein cytoplasmic 1 intermediate chain 1)
- FYCO1 (FYVE and coiled-coil domain autophagy adaptor 1)
- HAP1 (huntingtin associated protein 1)
- HTT (huntingtin)
- KIF13A (kinesin family member 13A)
- KIF16B (kinesin family member 16B)
- KIF1A (kinesin family member 1A)
- KIF1B (kinesin family member 1B)
- KIF1C (kinesin family member 1C)
- KIF3A (kinesin family member 3A)
- KIF3B (kinesin family member 3B)
- KIF5A (kinesin family member 5A)
- KIF5B (kinesin family member 5B)
- KIFAP3 (kinesin associated protein 3)
- NDE1 (nudE neurodevelopment protein 1)
- NDEL1 (nudE neurodevelopment protein 1 like 1)
- PAFAH1B1 (platelet activating factor acetylhydrolase 1b regulatory subunit 1)
- RAB1A (RAB1A, member RAS oncogene family)
- TRAK1 (trafficking kinesin protein 1)
- TRAK2 (trafficking kinesin protein 2)
